Organism: Homo sapiens
Source: Enrichr library DisGeNET
Set type: genes associated with a disease
Resource: https://www.disgenet.org

Genes (25):
MASP1 RAB23 RFC2 GTF2IRD1 CLIP2 LETM1 KCNK9 BAZ1B HNRNPK NSD2 CD96 DCHS1 NELFA OTUD6B ASXL1 SHANK3 ELN FAT4 MED12 GTF2I TBL2 B9D2 LIMK1 ARID1B KANSL1

Gene list: Sacral dimples
